Organism: Homo sapiens
Source: GTRD 20.06 (part 6 of 6)
Method: at least one ChIP-seq meta-cluster of the factor in the promoter, -1000 to +100 bp from the transcription start site

Bound genes, continued:
SMG5, SMG6, SMG7, SMG7-AS1, SMG8, SMG9, SMIM10L1, SMIM10L2B, SMIM12, SMIM13, SMIM14, SMIM14-DT, SMIM15, SMIM19, SMIM2-AS1, SMIM20, SMIM24, SMIM26, SMIM29, SMIM30, SMIM31, SMIM35, SMIM5, SMIM7, SMLR1,
SMNDC1, SMO, SMOC1, SMOX, SMPD1, SMPD3, SMPD4, SMPD4BP, SMS, SMTN, SMU1, SMUG1, SMURF2, SMYD2, SMYD3, SMYD4, SMYD5, SNAI1, SNAI3-AS1, SNAP23, SNAP25, SNAP25-AS1, SNAP29, SNAP47, SNAP91,
SNAPC1, SNAPC2, SNAPC3, SNAPC4, SNAPC5, SNAPIN, SNCAIP, SNCB, SND1, SNED1, SNF8, SNHG1, SNHG10, SNHG11, SNHG12, SNHG15, SNHG16, SNHG17, SNHG19, SNHG20, SNHG21, SNHG25, SNHG29, SNHG3, SNHG32,
SNHG33, SNHG4, SNHG5, SNHG7, SNHG8, SNIP1, SNN, SNORA13, SNORA14B, SNORA16A, SNORA17A, SNORA17B, SNORA21, SNORA24, SNORA24B, SNORA26, SNORA3A, SNORA48, SNORA50C, SNORA57, SNORA60, SNORA74C-1, SNORA74D, SNORA78, SNORC,
SNORD101, SNORD104, SNORD118, SNORD12C, SNORD13, SNORD15A, SNORD1C, SNORD2, SNORD25, SNORD26, SNORD27, SNORD32A, SNORD33, SNORD34, SNORD35B, SNORD37, SNORD3J, SNORD42B, SNORD43, SNORD45C, SNORD46, SNORD48, SNORD54, SNORD55, SNORD58B,
SNORD60, SNORD84, SNPH, SNRK, SNRNP200, SNRNP25, SNRNP27, SNRNP35, SNRNP40, SNRNP48, SNRNP70, SNRPA, SNRPA1, SNRPA1-DT, SNRPB, SNRPB2, SNRPC, SNRPD1, SNRPD2, SNRPD3, SNRPE, SNRPF, SNRPF-DT, SNRPG, SNRPN,
SNTA1, SNTB1-AS2, SNTB2, SNTG1, SNU13, SNUPN, SNURF, SNW1, SNX1, SNX10, SNX10-AS1, SNX11, SNX12, SNX13, SNX14, SNX15, SNX16, SNX17, SNX18, SNX19, SNX2, SNX21, SNX22, SNX24, SNX25,
SNX27, SNX29, SNX3, SNX30, SNX30-DT, SNX31, SNX32, SNX33, SNX4, SNX5, SNX6, SNX8, SOAT1, SOAT2, SOBP, SOCS1, SOCS2, SOCS2-AS1, SOCS3, SOCS3-DT, SOCS4, SOCS5, SOCS6, SOCS7, SOD1,
SOD2, SON, SORBS1, SORBS2, SORBS3, SORD2P, SORL1, SORL1-AS1, SORT1, SOS1, SOS2, SOWAHC, SOX12, SOX13, SOX2, SOX2-OT, SOX30, SOX5, SOX6, SOX9, SOX9-AS1, SP1, SP100, SP110, SP140L,
SP2, SP3, SP4, SP5, SP7, SP8, SPA17, SPACA5, SPACA6, SPACA9, SPAG1, SPAG16, SPAG4, SPAG5, SPAG7, SPAG8, SPAG9, SPART, SPART-AS1, SPAST, SPATA1, SPATA13, SPATA17, SPATA2, SPATA20,
SPATA24, SPATA2L, SPATA31A6, SPATA33, SPATA4, SPATA41, SPATA6, SPATA6L, SPATA7, SPATC1L, SPATS2, SPC24, SPC25, SPCS1, SPCS2, SPCS3, SPCS3-AS1, SPDL1, SPECC1, SPECC1-DT, SPECC1L, SPECC1L-ADORA2A, SPEF1, SPEF2, SPEG,
SPEN, SPG11, SPG21, SPHK1, SPHK2, SPI1, SPICE1, SPICP4, SPIDR, SPIN1, SPIN2B, SPIN3, SPIN4, SPINDOC, SPINK4, SPINK9, SPINT2, SPIRE2, SPMIP10, SPMIP4, SPMIP6, SPNS1, SPOCD1, SPOCK2, SPON2,
SPOP, SPOUT1, SPP1, SPPL2A, SPPL2B, SPPL3, SPR, SPRED1, SPRED2, SPRED3, SPRING1, SPRTN, SPRY1, SPRY2, SPRY4, SPRYD3, SPRYD4, SPRYD7, SPSB1, SPSB3, SPTAN1, SPTB, SPTBN1, SPTBN4, SPTBN5,
SPTLC1, SPTLC2, SPTLC3, SPTSSA, SPTSSB, SPTY2D1, SQLE, SQLE-DT, SQOR, SQSTM1, SRA1, SRARP, SRBD1, SRC, SRCAP, SRCIN1, SRD5A3, SRD5A3-AS1, SREBF1, SREBF2, SREK1, SREK1IP1, SRF, SRFBP1, SRGAP1,
SRGAP2, SRGAP2C, SRGAP3, SRI, SRM, SRP14, SRP14-DT, SRP19, SRP54, SRP68, SRP72, SRP72P2, SRP9, SRPK1, SRPK2, SRPRA, SRPRB, SRR, SRRD, SRRM1, SRRM2, SRRM2-AS1, SRRM3, SRRM5, SRRT,
SRSF1, SRSF10, SRSF11, SRSF2, SRSF3, SRSF4, SRSF5, SRSF6, SRSF7, SRSF8, SRSF9, SRXN1, SS18, SS18L1, SS18L2, SSB, SSBP1, SSBP2, SSBP3, SSC4D, SSH2, SSH3, SSNA1, SSR1, SSR2,
SSR3, SSR4, SSR4P1, SSRP1, SSTR1, SSTR2, SSTR5, SSTR5-AS1, SSU72, SSU72-AS1, SSUH2, SSX2IP, ST13, ST20, ST20-MTHFS, ST3GAL1, ST3GAL2, ST3GAL3, ST3GAL5, ST3GAL6, ST6GAL1, ST6GALNAC2, ST6GALNAC4, ST6GALNAC6, ST7-AS1,
ST7-OT4, ST7L, ST8SIA6-AS1, STAB1, STAG1, STAG1-DT, STAG2, STAG3, STAG3L1, STAG3L3, STAG3L4, STAG3L5P, STAM, STAM-DT, STAMBP, STAP2, STAR, STARD10, STARD13, STARD3, STARD3NL, STARD4, STARD5, STARD6, STARD7,
STARD9, STAT1, STAT2, STAT3, STAT4, STAT4-AS1, STAT5A, STAT5B, STAT6, STAU1, STAU2, STAU2-AS1, STC2, STEAP1, STEAP2, STEAP2-AS1, STEAP3, STEEP1, STIL, STIM1, STIM2, STIM2-AS1, STIMATE, STIMATE-MUSTN1, STIP1,
STK10, STK11, STK11IP, STK16, STK17A, STK17B, STK24, STK25, STK26, STK3, STK32B, STK32C, STK35, STK36, STK38, STK38L, STK4, STK4-DT, STK40, STKLD1, STMN1, STMN3, STMP1, STN1, STOM,
STOML1, STOML2, STPG1, STPG2, STPG3, STPG3-AS1, STRADA, STRADB, STRAP, STRBP, STRIP1, STRN, STRN3, STRN4, STT3A, STT3A-AS1, STT3B, STUB1, STUB1-DT, STUM, STX10, STX12, STX16, STX16-NPEPL1, STX17,
STX18, STX18-AS1, STX19, STX1A, STX1B, STX2, STX3, STX4, STX5, STX5-DT, STX6, STX7, STX8, STXBP1, STXBP2, STXBP3, STXBP4, STXBP5-AS1, STXBP5L, STYK1, STYX, STYXL1, SUB1, SUCLA2, SUCLA2-AS1,
SUCLG1, SUCLG2, SUCLG2-DT, SUCO, SUDS3, SUFU, SUGCT, SUGP1, SUGP2, SUGT1, SUGT1-DT, SUGT1P1, SUGT1P3, SUGT1P4-STRA6LP, SUGT1P4-STRA6LP-CCDC180, SULF2, SULT1A1, SULT1A2, SULT1C2, SULT1C4, SULT2A1, SULT2B1, SULT4A1, SULT6B1, SUMF2,
SUMO1, SUMO2, SUMO3, SUN1, SUN2, SUN3, SUOX, SUPT16H, SUPT20H, SUPT3H, SUPT4H1, SUPT5H, SUPT6H, SUPT7L, SUPV3L1, SURF1, SURF2, SURF4, SUSD1, SUSD3, SUSD6, SUV39H1, SUV39H2, SUZ12, SV2A,
SVIL, SVIL-AS1, SVIP, SVOP, SWI5, SWSAP1, SWT1, SYAP1, SYBU, SYCE3, SYCP2, SYDE2, SYF2, SYMPK, SYN1, SYN3, SYNCRIP, SYNCRIPP1, SYNE1, SYNE1-AS1, SYNE3-AS1, SYNE4, SYNGR2, SYNGR3, SYNGR4,
SYNJ1, SYNJ2BP, SYNJ2BP-COX16, SYNM, SYNPO, SYNPO2, SYNPO2L-AS1, SYNRG, SYP, SYP-AS1, SYPL1, SYS1, SYS1-DBNDD2, SYT11, SYT12, SYT14, SYT17, SYT4, SYT5, SYT7, SYT8, SYT9-AS1, SYTL1, SYTL3, SYVN1,
SZRD1, SZT2, TAB1, TAB2, TAB3, TACC1, TACC3, TACO1, TACR1-AS1, TACR2, TADA1, TADA2A, TADA2B, TADA3, TAF1, TAF10, TAF11, TAF12, TAF13, TAF1A, TAF1A-AS1, TAF1B, TAF1C, TAF1D, TAF2,
TAF3, TAF4, TAF4B, TAF5, TAF5L, TAF6, TAF6L, TAF7, TAF8, TAF9, TAF9B, TAFA2, TAFA4, TAFA5, TAFAZZIN, TAGLN2, TALDO1, TAMALIN, TAMM41, TANC1, TANGO2, TANGO6, TANK, TAOK1, TAOK2,
TAOK3, TAP1, TAP2, TAPBP, TAPBPL, TAPT1, TAPT1-AS1, TARBP2, TARDBP, TARID, TARS1, TARS2, TARS3, TAS1R1, TAS2R19, TASOR, TASOR2, TASP1, TAT-AS1, TATDN1, TATDN2, TATDN3, TAX1BP1, TAX1BP1-AS1, TBC1D10B,
TBC1D10C, TBC1D12, TBC1D13, TBC1D14, TBC1D15, TBC1D16, TBC1D17, TBC1D19, TBC1D2, TBC1D20, TBC1D22A, TBC1D22B, TBC1D23, TBC1D25, TBC1D2B, TBC1D31, TBC1D32, TBC1D3P7, TBC1D5, TBC1D8, TBC1D8-AS1, TBC1D8B, TBC1D9, TBC1D9-AS1, TBC1D9B,
TBCA, TBCB, TBCC, TBCCD1, TBCD, TBCEL, TBCK, TBK1, TBKBP1, TBL1X, TBL1XR1, TBL2, TBL3, TBP, TBPL1, TBX1, TBX10, TBX15, TBX18, TBX2, TBX21, TBX3, TBX6, TBXAS1, TCAF1,
TCAIM, TCAM1P, TCAP, TCEA1, TCEA2, TCEAL1, TCEAL8, TCEAL9, TCEANC2, TCERG1, TCF12, TCF19, TCF25, TCF3, TCF4, TCF7, TCF7L1, TCF7L2, TCFL5, TCHP, TCIM, TCIRG1, TCN2, TCOF1, TCP1,
TCP11L1, TCP11L2, TCTA, TCTN1, TCTN2, TCTN3, TDG, TDP1, TDP2, TDRD10, TDRD3, TDRD7, TDRKH, TDRKH-AS1, TDRP, TEAD1, TEAD2, TEAD3, TEAD4, TEC, TECPR1, TECPR2, TECR, TEDC1, TEDC2,
TEF, TEFM, TEKT1, TEKT3, TELO2, Telomerase-vert, TEN1-CDK3, TENM2, TENM3, TENM4, TENT2, TENT4A, TENT4B, TENT5A, TENT5B, TENT5C, TENT5C-DT, TEPSIN, TERC, TERF1, TERF2, TERT, TES, TESC, TESK1,
TESK2, TESMIN, TET1, TET2, TEX10, TEX11, TEX14, TEX2, TEX22, TEX26-AS2, TEX261, TEX264, TEX29, TEX30, TEX38, TEX48, TEX53, TEX55, TEX9, TF, TFAM, TFAP4, TFB1M, TFB2M, TFCP2,
TFDP1, TFDP2, TFE3, TFEB, TFF1, TFG, TFIP11, TFIP11-DT, TFPI, TFPT, TFR2, TFRC, TGDS, TGFA, TGFB1, TGFB3, TGFBI, TGFBR1, TGFBR2, TGFBR3, TGIF1, TGIF2, TGIF2-RAB5IF, TGILR, TGM2,
TGM5, TGOLN2, TGS1, THADA, THAP1, THAP10, THAP11, THAP12, THAP2, THAP3, THAP4, THAP5, THAP6, THAP7, THAP7-AS1, THAP8, THAP9, THAP9-AS1, THBS2, THBS3, THBS3-AS1, THBS4, THEM4, THEM6, THG1L,
THNSL1, THOC1, THOC2, THOC3, THOC5, THOP1, THPO, THRA, THRAP3, THRB, THTPA, THUMPD1, THUMPD2, THUMPD3, THUMPD3-AS1, THYN1, TIA1, TIAL1, TICAM1, TICRR, TIE1, TIFA, TIGAR, TIGD1, TIGD2,
TIGD3, TIGD4, TIGD5, TIGD6, TIGD7, TIGIT, TIMCC, TIMM10, TIMM10B, TIMM13, TIMM17A, TIMM17B, TIMM21, TIMM22, TIMM23, TIMM23B, TIMM29, TIMM44, TIMM50, TIMM8A, TIMM8B, TIMM9, TIMMDC1, TIMP1, TIMP2,
TIMP3, TINAGL1, TINF2, TIPARP, TIPE1, TIPE2, TIPIN, TIPRL, TIRAP, TJAP1, TJP1, TJP2, TJP3, TK1, TK2, TKFC, TKT, TLCD1, TLCD2, TLCD3B, TLCD4, TLCD5, TLDC2, TLE1, TLE1-DT,
TLE2, TLE3, TLE4, TLE6, TLK1, TLK2, TLK2P2, TLL2, TLN1, TLN2, TLNRD1, TLR1, TLR3, TLR6, TLR9, TLX2, TM2D1, TM2D2, TM2D3, TM4SF1, TM4SF1-AS1, TM4SF19-AS1, TM4SF5, TM7SF2, TM7SF3,
TM9SF1, TM9SF2, TM9SF3, TM9SF4, TMA16, TMA7, TMBIM1, TMBIM4, TMBIM6, TMC1, TMC4, TMC5-AS1, TMC6, TMC7, TMC8, TMCC1, TMCC2, TMCC3, TMCO1, TMCO2, TMCO4, TMCO6, TMED1, TMED10, TMED2,
TMED3, TMED4, TMED5, TMED6, TMED7, TMED7-TICAM2, TMED8, TMED9, TMEM101, TMEM102, TMEM105, TMEM106A, TMEM106B, TMEM106C, TMEM107, TMEM108, TMEM109, TMEM109-DT, TMEM11, TMEM11-DT, TMEM114, TMEM115, TMEM116, TMEM120A, TMEM120B,
TMEM121, TMEM123, TMEM123-DT, TMEM126A, TMEM126B, TMEM127, TMEM128, TMEM129, TMEM131, TMEM132A, TMEM134, TMEM135, TMEM138, TMEM139, TMEM140, TMEM141, TMEM143, TMEM144, TMEM147, TMEM147-AS1, TMEM14A, TMEM14B, TMEM14B-DT, TMEM14C, TMEM150A,
TMEM150B, TMEM158, TMEM160, TMEM161A, TMEM161B, TMEM161B-DT, TMEM165, TMEM167A, TMEM167B, TMEM167B-DT, TMEM168, TMEM169, TMEM170A, TMEM170B, TMEM175, TMEM177, TMEM179, TMEM179B, TMEM18, TMEM18-DT, TMEM181, TMEM182, TMEM183A, TMEM184A, TMEM184B,
TMEM184B-AS1, TMEM184C, TMEM185B, TMEM186, TMEM187, TMEM191A, TMEM191B, TMEM191C, TMEM192, TMEM198, TMEM198B, TMEM200B, TMEM201, TMEM203, TMEM205, TMEM208, TMEM209, TMEM212, TMEM214, TMEM217, TMEM218, TMEM219, TMEM220, TMEM222, TMEM223,
TMEM230, TMEM231, TMEM232, TMEM233, TMEM234, TMEM237, TMEM238, TMEM242, TMEM243, TMEM245, TMEM248, TMEM25, TMEM250, TMEM253, TMEM254, TMEM255A, TMEM256, TMEM258, TMEM259, TMEM260, TMEM263, TMEM263-DT, TMEM266, TMEM267, TMEM268,
TMEM272, TMEM278, TMEM30A-DT, TMEM33, TMEM35B, TMEM37, TMEM38A, TMEM39A, TMEM39B, TMEM40, TMEM41A, TMEM41B, TMEM42, TMEM43, TMEM44, TMEM45A, TMEM50A, TMEM50B, TMEM51, TMEM51-AS1, TMEM52, TMEM53, TMEM59, TMEM59L, TMEM60,
TMEM62, TMEM63A, TMEM63B, TMEM64, TMEM65, TMEM67, TMEM68, TMEM69, TMEM70, TMEM72, TMEM72-AS1, TMEM74B, TMEM78, TMEM79, TMEM80, TMEM82, TMEM86A, TMEM86B, TMEM87A, TMEM87B, TMEM8B, TMEM9, TMEM91, TMEM94, TMEM97,
TMEM98, TMEM9B, TMF1, TMOD3, TMPO, TMPO-AS1, TMPOP2, TMPPE, TMPRSS12, TMPRSS3, TMPRSS4, TMPRSS5, TMPRSS6, TMPRSS7, TMPRSS9, TMSB10, TMSB4X, TMSB4XP4, TMT1A, TMT1B, TMTC2, TMTC3, TMTC4, TMUB1, TMUB2,
TMX1, TMX2, TMX2-CTNND1, TMX3, TMX4, TNFAIP1, TNFAIP2, TNFAIP3, TNFAIP8, TNFRSF10A-DT, TNFRSF10B, TNFRSF10C, TNFRSF10D, TNFRSF12A, TNFRSF14, TNFRSF18, TNFRSF19, TNFRSF1A, TNFRSF21, TNFRSF8, TNFSF13, TNFSF4, TNFSF9, TNIP1, TNIP2,
TNK1, TNK2, TNKS, TNKS2, TNKS2-DT, TNNC1, TNNC2, TNNI3, TNNT1, TNPO1, TNPO2, TNPO3, TNRC18, TNRC6A, TNRC6B, TNRC6C, TNRC6C-AS1, TNS1, TNS2, TNS2-AS1, TNS3, TNXB, TOB1, TOB1-AS1, TOB2,
TOE1, TOGARAM1, TOGARAM2, TOLLIP, TOLLIP-DT, TOM1, TOM1L1, TOM1L2, TOMM20, TOMM22, TOMM34, TOMM40, TOMM40L, TOMM5, TOMM6, TOMM7, TOMM70, TONSL, TOP1, TOP1MT, TOP2A, TOP2B, TOP3A, TOP3B, TOPBP1,
TOPORS, TOR1A, TOR1AIP1, TOR1AIP2, TOR1B, TOR2A, TOR3A, TOR4A, TOX3, TOX4, TP53, TP53BP1, TP53BP2, TP53I11, TP53I13, TP53I3, TP53INP1, TP53INP2, TP53RK, TP53TG1, TP53TG5, TPBG, TPCN1, TPCN2, TPD52,
TPD52L1, TPD52L2, TPGS1, TPGS2, TPH2, TPI1, TPI1P2, TPK1, TPM1, TPM3, TPM3P9, TPM4, TPMT, TPP1, TPP2, TPPP3, TPR, TPRA1, TPRG1, TPRG1L, TPRKB, TPRN, TPST1, TPST2, TPT1,
TPTE2-AS1, TPTEP1, TPX2, TRA2A, TRA2B, TRABD-AS1, TRADD, TRAF1, TRAF2, TRAF3IP2-AS1, TRAF3IP3, TRAF4, TRAF6, TRAF7, TRAFD1, TRAIP, TRAK1, TRAK2, TRAM1, TRAM2, TRAM2-AS1, TRAP1, TRAPPC1, TRAPPC10, TRAPPC11,
TRAPPC12, TRAPPC13, TRAPPC14, TRAPPC2, TRAPPC2B, TRAPPC2L, TRAPPC3, TRAPPC4, TRAPPC5, TRAPPC6A, TRAPPC6B, TRAPPC8, TRAPPC9, TRAV10, TRAV13-1, TRAV13-2, TRAV17, TRAV18, TRAV2, TRAV26-1, TRAV3, TRAV40, TRAV41, TRAV5, TRAV8-2,
TRAV8-6, TRAV9-2, TRBV12-1, TRBV13, TRBV14, TRBV20-1, TRBV29OR9-2, TRBV8-1, TRCR1, TRDMT1, TREH, TREML1, TREX1, TREX2, TRG-AS1, TRGV1, TRGV7, TRIAP1, TRIB1, TRIB3, TRIM11, TRIM13, TRIM14, TRIM15, TRIM16,
TRIM16L, TRIM2, TRIM21, TRIM23, TRIM24, TRIM25, TRIM26, TRIM27, TRIM28, TRIM29, TRIM3, TRIM31, TRIM32, TRIM33, TRIM35, TRIM36, TRIM37, TRIM38, TRIM39, TRIM4, TRIM40, TRIM41, TRIM44, TRIM45, TRIM46,
TRIM47, TRIM5, TRIM50, TRIM52, TRIM56, TRIM62, TRIM65, TRIM66, TRIM67, TRIM69, TRIM74, TRIM9, TRIO, TRIOBP, TRIP10, TRIP11, TRIP12, TRIP13, TRIP4, TRIP6, TRIQK, TRIR, TRIT1, TRMO, TRMT1,
TRMT10A, TRMT10B, TRMT10C, TRMT11, TRMT112, TRMT13, TRMT1L, TRMT2A, TRMT44, TRMT5, TRMT6, TRMT61A, TRMT61B, TRMU, TRNAU1AP, TRNP1, TRNT1, TROAP, TRPC1, TRPC4AP, TRPC7, TRPM1, TRPM4, TRPS1, TRPT1,
TRPV2, TRPV3, TRUB1, TRUB2, TSACC, TSC1, TSC2, TSC22D1, TSC22D1-AS1, TSC22D2, TSC22D3, TSC22D4, TSEN15, TSEN2, TSEN34, TSEN54, TSFM, TSG101, TSGA10, TSGA10IP, TSHR, TSHZ1, TSKU, TSKU-AS1, TSLIG1,
TSLIG2, TSLIG3B, TSLIG3C, TSN, TSNARE1, TSNAX, TSNAX-DISC1, TSNAX-DT, TSNAXIP1, TSPAN1, TSPAN10, TSPAN12, TSPAN13, TSPAN15, TSPAN17, TSPAN19, TSPAN3, TSPAN31, TSPAN4, TSPAN7, TSPAN8, TSPEAR-AS1, TSPOAP1, TSPYL1, TSPYL2,
TSPYL4, TSR1, TSR2, TSR3, TSSC4, TSSK3, TSSK6, TST, TSTD2, TSTD3, TTBK1, TTBK2, TTC1, TTC12, TTC12-DT, TTC13, TTC14, TTC14-DT, TTC16, TTC17, TTC19, TTC21A, TTC21B, TTC22, TTC23,
TTC24, TTC27, TTC28, TTC28-AS1, TTC29, TTC3, TTC31, TTC32, TTC33, TTC36-AS1, TTC38, TTC39A, TTC39C, TTC4, TTC41P, TTC5, TTC6, TTC7A, TTC8, TTF1, TTF2, TTI1, TTI2, TTK, TTL,
TTLL1, TTLL1-AS1, TTLL10, TTLL10-AS1, TTLL11, TTLL12, TTLL13, TTLL4, TTLL5, TTLL6, TTLL7, TTLL9, TTPAL, TTR, TTTY14, TTYH1, TTYH2, TTYH3, TUBA1B, TUBA1C, TUBA3FP, TUBA4A, TUBAL3, TUBB, TUBB2A,
TUBB2B, TUBB3, TUBB4A, TUBB4B, TUBB8, TUBB8P1, TUBD1, TUBE1, TUBG1, TUBG2, TUBGCP2, TUBGCP3, TUBGCP4, TUBGCP6, TUFM, TUFT1, TULP3, TULP4, TUSC2, TUT1, TUT7, TVP23B, TVP23C, TVP23C-CDRT4, TWF1,
TWF2, TWF2-DT, TWNK, TXLNA, TXLNG, TXLNGY, TXN, TXN2, TXNDC11, TXNDC12, TXNDC15, TXNDC16, TXNDC17, TXNDC5, TXNDC9, TXNIP, TXNL1, TXNL4A, TXNL4B, TXNRD1, TXNRD2, TYK2, TYMP, TYMS, TYRO3,
TYSND1, TYW1, TYW1B, TYW2, TYW3, TYW5, TZMP1, U2AF1, U2AF1L4, U2AF2, U2SURP, U2SURP-AS1, U47924.2, U8, U91324.1, U95743.1, UACA, UAP1, UAP1L1, UBA1, UBA2, UBA3, UBA5, UBA52, UBA6,
UBA6-DT, UBA7, UBAC1, UBAC2, UBAC2-AS1, UBALD1, UBALD2, UBAP1, UBAP2, UBAP2L, UBASH3B, UBB, UBC, UBE2A, UBE2B, UBE2C, UBE2D1, UBE2D2, UBE2D3, UBE2D4, UBE2E1, UBE2E3, UBE2F, UBE2F-SCLY, UBE2G1,
UBE2G2, UBE2H, UBE2I, UBE2I-AS1, UBE2J1, UBE2J2, UBE2K, UBE2L3, UBE2L6, UBE2M, UBE2N, UBE2O, UBE2Q1, UBE2Q2P12, UBE2R2, UBE2S, UBE2T, UBE2V1, UBE2V1P4, UBE2V2, UBE2W, UBE2Z, UBE3A, UBE3B, UBE3C,
UBE3D, UBE4A, UBE4B, UBFD1, UBIAD1, UBL3, UBL5, UBL7, UBL7-DT, UBLCP1, UBN1, UBN2, UBOX5, UBP1, UBQLN1, UBQLN1-AS1, UBQLN2, UBQLN3, UBQLN4, UBR1, UBR2, UBR3, UBR4, UBR5, UBR7,
UBTD1, UBTF, UBXN1, UBXN11, UBXN2A, UBXN2B, UBXN4, UBXN6, UBXN7, UBXN8, UCHL3, UCHL5, UCK1, UCK2, UCKL1, UCN2, UCP2, UEVLD, UFC1, UFD1, UFD1-AS1, UFL1, UFM1, UFSP1, UFSP2,
UGCG, UGDH, UGDH-AS1, UGGT1, UGGT2, UGP2, UGT2A3, UGT2B10, UGT2B11-AS1, UGT2B4, UGT2B7, UHMK1, UHRF1, UHRF2, UICLM, UIMC1, ULBP1, ULBP2, ULK1, ULK3, ULK4, UMAD1, UMODL1, UMPS, UNC119,
UNC13A, UNC13B, UNC13D, UNC45A, UNC50, UNC79, UNC80, UNC93A, UNC93B1, UNG, UNK, UNKL, UNKL-AS1, UPF1, UPF2, UPF3A, UPF3B, UPK2, UPP2, UPP2-IT1, UPRT, UQCC1, UQCC2, UQCC3, UQCC4,
UQCC5, UQCC6, UQCR10, UQCR11, UQCRB, UQCRB-AS1, UQCRC1, UQCRC2, UQCRFS1-DT, UQCRH, UQCRQ, URB1, URB2, URGCP, URI1, URM1, UROC1, UROD, UROS, USB1, USE1, USF1, USF2, USF3, USH1G,
USHBP1, USO1, USP1, USP10, USP11, USP12, USP13, USP14, USP15, USP16, USP19, USP2, USP2-AS1, USP20, USP21, USP22, USP24, USP28, USP3, USP30, USP31, USP32, USP33, USP34, USP34-DT,
USP35, USP36, USP37, USP38, USP39, USP4, USP40, USP42, USP43, USP44, USP45, USP47, USP48, USP49, USP5, USP53, USP54, USP6NL, USP7, USP8, USP9X, USPL1, UTP11, UTP14A, UTP15,
UTP18, UTP20, UTP23, UTP25, UTP3, UTP4, UTP6, UTRN, UTS2B, UVRAG, UVSSA, UXS1, UXT, VAC14, VAMP1, VAMP2, VAMP3, VAMP4, VAMP5, VAMP7, VAMP8, VANGL1, VANGL2, VAPA, VAPB,
VARS1, VARS2, VASN, VASP, VAT1, Vault-3, VAV2, VAV3, VAX2, VBP1, VCF1, VCF2, VCL, VCP, VCPIP1, VCPKMT, VDAC1, VDAC1P13, VDAC2, VEGFA, VEGFB, VESTAR, VEZF1, VEZT, VGF,
VGLL4, VHL, VIL1, VILL, VIM, VIM-AS1, VIP, VIPAS39, VIPR1, VIRMA, VIRMA-DT, VKORC1, VKORC1L1, VLDLR, VLDLR-AS1, VMA12, VMA21, VMA22, VMAC, VMP1, VNN1, VNN3P, VOPP1, VPS11, VPS13A-AS1,
VPS13C, VPS13D, VPS16, VPS18, VPS25, VPS26A, VPS26B, VPS26C, VPS28, VPS29, VPS33A, VPS33B, VPS33B-DT, VPS35, VPS35L, VPS36, VPS37A, VPS37B, VPS37C, VPS37D, VPS39, VPS41, VPS45, VPS4A, VPS4B,
VPS50, VPS51, VPS52, VPS53, VPS54, VPS72, VPS8, VPS9D1, VRK1, VRK3, VRTN, VSIG1, VSIG10, VSIG10L, VSIR, VSNL1, VSTM2L, VTA1, VTI1A, VTI1B, VTN, VTRNA1-1, VTRNA1-2, VTRNA1-3, VTRNA2-1,
VWA1, VWA5A, VWA7, VWA8, VWA8-AS1, VWC2L, VWCE, VWDE, WAC, WAPL, WAPL-DT, WARS1, WARS2, WARS2-AS1, WAS, WASF1, WASF2, WASF3, WASH2P, WASH3P, WASHC2A, WASHC2C, WASHC2FP, WASHC3, WASHC4,
WASHC5, WASL, WASL-DT, WBP1, WBP11, WBP2, WBP4, WDCP, WDFY1, WDFY2, WDFY3, WDFY3-AS2, WDHD1, WDPCP, WDR1, WDR11, WDR11-DT, WDR12, WDR13, WDR18, WDR19, WDR20, WDR24, WDR25, WDR26,
WDR27, WDR3, WDR31, WDR33, WDR35, WDR35-DT, WDR36, WDR37, WDR38, WDR4, WDR43, WDR44, WDR45, WDR45B, WDR46, WDR47, WDR48, WDR5, WDR53, WDR54, WDR55, WDR59, WDR5B, WDR5B-DT, WDR6,
WDR62, WDR7, WDR70, WDR73, WDR74, WDR75, WDR76, WDR77, WDR81, WDR82, WDR83, WDR83OS, WDR86, WDR86-AS1, WDR87, WDR89, WDR90, WDR91, WDR93, WDSUB1, WDTC1, WEE1, WEE2-AS1, WFDC1, WFDC2,
WFDC3, WFS1, WHAMM, WHR1, WHRN, WIPF2, WIPI1, WIPI2, WIZ, WNK1, WNK4, WNT10A, WNT11, WNT2B, WNT3, WNT5B, WNT9B, WRAP53, WRAP73, WRN, WRNIP1, WSB1, WSB2, WTAP, WWC1,
WWC2, WWOX, WWOX-AS2, WWP1, WWP2, WWTR1, XAB2, XBP1, XIAP, XKR4-AS1, XKR9, XNDC1N, XPA, XPC, XPNPEP1, XPNPEP3, XPO1, XPO4, XPO5, XPO6, XPO7, XPOT, XPOTP1, XPR1, XRCC1,
XRCC2, XRCC3, XRCC4, XRCC5, XRCC6, XRN1, XRN2, XRRA1, XTBD1, XXYLT1, XYLB, XYLT2, YAE1, YAE1-DT, YAF2, YAP1, YAP1-DT, YARS1, YARS2, YBEY, YBX1, YBX3, YDJC, YEATS2, YEATS4,
YES1, YIF1A, YIF1B, YIPF1, YIPF2, YIPF3, YIPF4, YIPF5, YIPF6, YJU2, YJU2B, YKT6, YLPM1, YME1L1, YOD1, YPEL1, YPEL2, YPEL3, YPEL3-DT, YPEL4, YPEL5, YRDC, YTHDC1, YTHDC2, YTHDF1,
YTHDF2, YTHDF3, YWHAB, YWHAE, YWHAEP7, YWHAG, YWHAH, YWHAQ, YWHAZ, YY1, YY1AP1, Y_RNA, Z82214.1, Z82244.2, Z93241.1, Z93930.2, Z93930.3, Z94721.1, Z95114.4, Z97653.1, Z98752.4, Z98884.1, Z99572.1, Z99774.1, ZAP70,
ZAR1L, ZBBX, ZBED11, ZBED3, ZBED3-AS1, ZBED4, ZBED5, ZBED5-AS1, ZBED6, ZBED8, ZBED8L, ZBTB1, ZBTB10, ZBTB11, ZBTB12, ZBTB14, ZBTB17, ZBTB18, ZBTB2, ZBTB20, ZBTB21, ZBTB22, ZBTB24, ZBTB25, ZBTB26,
ZBTB3, ZBTB32, ZBTB33, ZBTB34, ZBTB35, ZBTB37, ZBTB38, ZBTB4, ZBTB40, ZBTB41, ZBTB42, ZBTB43, ZBTB44, ZBTB44-DT, ZBTB45, ZBTB48, ZBTB49, ZBTB5, ZBTB6, ZBTB7A, ZBTB7B, ZBTB7C, ZBTB8A, ZBTB8B, ZBTB9,
ZC2HC1A, ZC2HC1C, ZC3H10, ZC3H11A, ZC3H12A, ZC3H12C, ZC3H12D, ZC3H13, ZC3H15, ZC3H18, ZC3H3, ZC3H4, ZC3H6, ZC3H7A, ZC3H7B, ZC3HAV1, ZC3HC1, ZC4H2, ZCCHC10, ZCCHC12, ZCCHC14, ZCCHC17, ZCCHC2, ZCCHC24, ZCCHC4,
ZCCHC7, ZCCHC8, ZCCHC9, ZCRB1, ZCWPW1, ZCWPW2, ZDBF2, ZDHHC1, ZDHHC11, ZDHHC12, ZDHHC13, ZDHHC16, ZDHHC18, ZDHHC2, ZDHHC20, ZDHHC21, ZDHHC23, ZDHHC24, ZDHHC3, ZDHHC4, ZDHHC5, ZDHHC6, ZDHHC7, ZDHHC8, ZDHHC9,
ZEB1, ZEB1-AS1, ZEB2, ZEB2-AS1, ZER1, ZFAND1, ZFAND2A, ZFAND2A-DT, ZFAND2B, ZFAND3, ZFAND3-DT, ZFAND4, ZFAND5, ZFAND6, ZFAS1, ZFAT, ZFC3H1, ZFHX2, ZFHX3, ZFHX3-AS1, ZFP1, ZFP14, ZFP2, ZFP30, ZFP36L1,
ZFP36L2, ZFP37, ZFP41, ZFP62, ZFP64, ZFP69B, ZFP82, ZFP90, ZFP91, ZFPL1, ZFPM1, ZFR, ZFR2, ZFTRAF1, ZFX, ZFX-AS1, ZFY, ZFYVE1, ZFYVE19, ZFYVE21, ZFYVE26, ZFYVE27, ZFYVE28, ZG16B, ZGPAT,
ZGRF1, ZHX1, ZHX1-C8orf76, ZHX3, ZIC4, ZIK1, ZIM2, ZIM2-AS1, ZKSCAN1, ZKSCAN2, ZKSCAN2-DT, ZKSCAN3, ZKSCAN4, ZKSCAN5, ZKSCAN8, ZMAT1, ZMAT2, ZMAT3, ZMAT5, ZMIZ1, ZMIZ1-AS1, ZMIZ2, ZMPSTE24, ZMYM1, ZMYM2,
ZMYM3, ZMYM4, ZMYM5, ZMYM6, ZMYND11, ZMYND12, ZMYND15, ZMYND19, ZMYND8, ZNF10, ZNF100, ZNF101, ZNF106, ZNF107, ZNF112, ZNF114, ZNF12, ZNF121, ZNF133, ZNF134, ZNF136, ZNF138, ZNF14, ZNF140, ZNF142,
ZNF143, ZNF143-AS1, ZNF146, ZNF148, ZNF155, ZNF16, ZNF160, ZNF165, ZNF169, ZNF17, ZNF174, ZNF175, ZNF18, ZNF180, ZNF181, ZNF182, ZNF184, ZNF185, ZNF189, ZNF19, ZNF195, ZNF2, ZNF20, ZNF200, ZNF202,
ZNF205, ZNF207, ZNF211, ZNF212, ZNF213, ZNF213-AS1, ZNF214, ZNF215, ZNF217, ZNF219, ZNF221, ZNF222, ZNF223, ZNF224, ZNF225, ZNF225-AS1, ZNF226, ZNF227, ZNF229, ZNF23, ZNF230, ZNF230-DT, ZNF232, ZNF232-AS1, ZNF233,
ZNF234, ZNF235, ZNF236-DT, ZNF24, ZNF248, ZNF25, ZNF25-DT, ZNF250, ZNF251, ZNF252P, ZNF253, ZNF256, ZNF257, ZNF26, ZNF260, ZNF263, ZNF264, ZNF266, ZNF267, ZNF268, ZNF271P, ZNF273, ZNF274, ZNF276, ZNF277,
ZNF28, ZNF280A, ZNF280B, ZNF280C, ZNF280D, ZNF281, ZNF282, ZNF283, ZNF284, ZNF285, ZNF286A, ZNF286B, ZNF292, ZNF296, ZNF3, ZNF30, ZNF300, ZNF304, ZNF316, ZNF317, ZNF318, ZNF319, ZNF32, ZNF321P, ZNF322,
ZNF324, ZNF324B, ZNF326, ZNF329, ZNF331, ZNF333, ZNF334, ZNF335, ZNF337, ZNF337-AS1, ZNF33A, ZNF33B, ZNF34, ZNF341, ZNF341-AS1, ZNF343, ZNF345, ZNF347, ZNF350, ZNF354A, ZNF354B, ZNF358, ZNF362, ZNF37A, ZNF37BP,
ZNF382, ZNF383, ZNF384, ZNF385A, ZNF385C, ZNF391, ZNF394, ZNF395, ZNF396, ZNF397, ZNF398, ZNF407, ZNF407-AS1, ZNF408, ZNF41, ZNF410, ZNF414, ZNF415, ZNF416, ZNF417, ZNF419, ZNF420, ZNF425, ZNF426, ZNF426-DT,
ZNF429, ZNF43, ZNF430, ZNF431, ZNF432, ZNF433, ZNF433-AS1, ZNF436, ZNF436-AS1, ZNF438, ZNF439, ZNF44, ZNF440, ZNF441, ZNF442, ZNF443, ZNF444, ZNF445, ZNF446, ZNF449, ZNF45, ZNF451, ZNF460, ZNF460-AS1, ZNF461,
ZNF468, ZNF473, ZNF48, ZNF480, ZNF484, ZNF485, ZNF486, ZNF487, ZNF488, ZNF490, ZNF491, ZNF493, ZNF496, ZNF497, ZNF500, ZNF501, ZNF502, ZNF503, ZNF503-AS1, ZNF503-AS2, ZNF507, ZNF510, ZNF511, ZNF511-PRAP1, ZNF512,
ZNF512B, ZNF513, ZNF514, ZNF516, ZNF516-AS1, ZNF517, ZNF518A, ZNF519, ZNF521, ZNF524, ZNF525, ZNF526, ZNF527, ZNF528, ZNF528-AS1, ZNF529, ZNF529-AS1, ZNF530, ZNF540, ZNF542P, ZNF543, ZNF544, ZNF546, ZNF547, ZNF548,
ZNF549, ZNF550, ZNF551, ZNF552, ZNF554, ZNF555, ZNF556, ZNF557, ZNF558, ZNF559, ZNF559-ZNF177, ZNF561, ZNF561-AS1, ZNF562, ZNF563, ZNF564, ZNF565, ZNF566, ZNF566-AS1, ZNF567, ZNF568, ZNF569, ZNF56P, ZNF57, ZNF570,
ZNF571, ZNF571-AS1, ZNF572, ZNF573, ZNF574, ZNF576, ZNF579, ZNF580, ZNF581, ZNF582, ZNF582-DT, ZNF584, ZNF585A, ZNF585B, ZNF586, ZNF587, ZNF587B, ZNF589, ZNF592, ZNF593, ZNF594, ZNF594-DT, ZNF596, ZNF597, ZNF598,
ZNF599, ZNF600, ZNF605, ZNF606, ZNF606-AS1, ZNF607, ZNF608, ZNF609, ZNF610, ZNF613, ZNF614, ZNF615, ZNF616, ZNF619, ZNF620, ZNF621, ZNF622, ZNF623, ZNF624, ZNF625, ZNF626, ZNF627, ZNF628, ZNF629, ZNF630,
ZNF638, ZNF639, ZNF641, ZNF644, ZNF646, ZNF649, ZNF652, ZNF652-AS1, ZNF653, ZNF654, ZNF655, ZNF658, ZNF66, ZNF660, ZNF664, ZNF668, ZNF669, ZNF670, ZNF670-ZNF695, ZNF672, ZNF674, ZNF674-AS1, ZNF675, ZNF678, ZNF680,
ZNF682, ZNF683, ZNF684, ZNF687, ZNF687-AS1, ZNF688, ZNF689, ZNF69, ZNF691, ZNF691-DT, ZNF692, ZNF692-DT, ZNF695, ZNF696, ZNF697, ZNF699, ZNF7, ZNF70, ZNF700, ZNF701, ZNF703, ZNF704, ZNF706, ZNF708, ZNF709,
ZNF71, ZNF711, ZNF713, ZNF714, ZNF718, ZNF721, ZNF724, ZNF726, ZNF736, ZNF737, ZNF738, ZNF74, ZNF740, ZNF746, ZNF747, ZNF747-DT, ZNF749, ZNF75A, ZNF75D, ZNF76, ZNF761, ZNF763, ZNF764, ZNF765, ZNF766,
ZNF767P, ZNF768, ZNF77, ZNF770, ZNF771, ZNF772, ZNF773, ZNF774, ZNF775, ZNF775-AS1, ZNF776, ZNF778, ZNF778-DT, ZNF780A, ZNF780B, ZNF781, ZNF782, ZNF783, ZNF784, ZNF786, ZNF787, ZNF789, ZNF79, ZNF790, ZNF790-AS1,
ZNF791, ZNF792, ZNF799, ZNF8, ZNF8-DT, ZNF8-ERVK3-1, ZNF800, ZNF805, ZNF808, ZNF81, ZNF813, ZNF816, ZNF816-ZNF321P, ZNF818P, ZNF821, ZNF823, ZNF827, ZNF829, ZNF83, ZNF830, ZNF833P, ZNF836, ZNF837, ZNF839, ZNF84,
ZNF84-DT, ZNF841, ZNF843, ZNF844, ZNF845, ZNF85, ZNF850, ZNF850-DT, ZNF852, ZNF860, ZNF862, ZNF865, ZNF875, ZNF878, ZNF879, ZNF888, ZNF891, ZNF892, ZNF90, ZNF91, ZNF92, ZNF93, ZNFX1, ZNG1A, ZNG1B,
ZNG1E, ZNG1F, ZNHIT1, ZNHIT2, ZNHIT3, ZNHIT6, ZNRD2, ZNRF1, ZNRF2, ZNRF3, ZNRF3-AS1, ZPLD2P, ZPR1, ZRANB2, ZRANB2-DT, ZRANB3, ZRSR2, ZSCAN12, ZSCAN16, ZSCAN16-AS1, ZSCAN18, ZSCAN2, ZSCAN20, ZSCAN21, ZSCAN22,
ZSCAN23, ZSCAN25, ZSCAN26, ZSCAN29, ZSCAN30, ZSCAN31, ZSCAN32, ZSCAN5A, ZSCAN5A-AS1, ZSCAN9, ZSWIM1, ZSWIM3, ZSWIM4, ZSWIM6, ZSWIM7, ZSWIM8, ZSWIM9, ZUP1, ZW10, ZWILCH, ZWINT, ZXDC, ZYG11A, ZYX, ZZEF1,
ZZZ3

Factor: ATF1 (activating transcription factor 1)
